# TG(20:4(5Z,8Z,11Z,14Z)/18:1(11Z)/22:4(7Z,10Z,13Z,16Z))

Organism: Homo sapiens
Source: Harmonizome dataset HMDB Metabolites of Enzymes
Set type: metabolite
Association: protein-metabolite associations by manual literature curation
Measurement: association by literature curation

Genes (34):
- APOA1 (apolipoprotein A1)
- APOA4 (apolipoprotein A4)
- APOA5 (apolipoprotein A5)
- APOB (apolipoprotein B)
- APOC3 (apolipoprotein C3)
- APOE (apolipoprotein E)
- CD36 (CD36 molecule (CD36 blood group))
- CEL (carboxyl ester lipase)
- CES1 (carboxylesterase 1)
- CETP (cholesteryl ester transfer protein)
- CPT1A (carnitine palmitoyltransferase 1A)
- CPT1B (carnitine palmitoyltransferase 1B)
- CPT2 (carnitine palmitoyltransferase 2)
- DGAT1 (diacylglycerol O-acyltransferase 1)
- DGAT2 (diacylglycerol O-acyltransferase 2)
- LIPA (lipase A, lysosomal acid type)
- LIPC (lipase C, hepatic type)
- LIPE (lipase E, hormone sensitive type)
- LIPF (lipase F, gastric type)
- LIPG (lipase G, endothelial type)
- LPL (lipoprotein lipase)
- MGLL (monoglyceride lipase)
- MOGAT1 (monoacylglycerol O-acyltransferase 1)
- MOGAT2 (monoacylglycerol O-acyltransferase 2)
- MOGAT3 (monoacylglycerol O-acyltransferase 3)
- MTTP (microsomal triglyceride transfer protein)
- P4HB (prolyl 4-hydroxylase subunit beta)
- PLB1 (phospholipase B1)
- PNLIP (pancreatic lipase)
- PNLIPRP1 (pancreatic lipase related protein 1)
- PNLIPRP2 (pancreatic lipase related protein 2 (gene/pseudogene))
- PNPLA3 (patatin like domain 3, 1-acylglycerol-3-phosphate O-acyltransferase)
- PNPLA4 (patatin like domain 4, phospholipase and triacylglycerol lipase)
- SLC27A1 (solute carrier family 27 member 1)

Link: http://www.hmdb.ca/metabolites/HMDB54113
